Organism: Homo sapiens
Source: DSigDB
Evidence: ChEMBL activity

Targets (5):
- CYP2C9 (cytochrome P450 family 2 subfamily C member 9)
- CYP2C19 (cytochrome P450 family 2 subfamily C member 19)
- CYP1A2 (cytochrome P450 family 1 subfamily A member 2)
- CYP2D6 (cytochrome P450 family 2 subfamily D member 6 (gene/pseudogene))
- CYP3A4 (cytochrome P450 family 3 subfamily A member 4)

Compound: mitomycin C
